SHISA2
Homo sapiens, miEAA, miRTarBase mature

microRNAs (57):
hsa-miR-6816-5p hsa-miR-4284 hsa-miR-4728-5p hsa-miR-6884-5p hsa-miR-4505 hsa-miR-3122 hsa-miR-4514 hsa-miR-183-5p hsa-miR-7106-5p hsa-miR-485-5p hsa-miR-6799-5p hsa-miR-6846-5p hsa-miR-450a-1-3p hsa-miR-106b-5p hsa-miR-6785-5p hsa-miR-4697-5p hsa-miR-6848-5p hsa-miR-30c-2-3p hsa-miR-3689b-3p hsa-miR-30c-1-3p hsa-miR-190a-3p hsa-miR-1910-3p hsa-miR-1237-5p hsa-miR-383-3p hsa-miR-4524a-3p
hsa-miR-222-3p hsa-miR-5787 hsa-miR-4329 hsa-miR-2681-5p hsa-miR-1277-5p hsa-miR-3913-5p hsa-miR-6780a-5p hsa-miR-4478 hsa-miR-138-1-3p hsa-miR-6883-5p hsa-miR-887-5p hsa-miR-1273h-5p hsa-miR-3180-3p hsa-miR-4731-5p hsa-miR-637 hsa-miR-6788-5p hsa-miR-30b-3p hsa-miR-6511a-5p hsa-miR-3180 hsa-miR-3196 hsa-miR-3929 hsa-miR-6513-5p hsa-miR-5011-5p hsa-miR-149-3p hsa-miR-4524b-3p
hsa-miR-4488 hsa-miR-6779-5p hsa-miR-24-3p hsa-miR-4692 hsa-miR-3689a-3p hsa-miR-3689c hsa-miR-7977
